# diet induced thermogenesis (GO:0002024)

Organism: Homo sapiens
Source: miEAA, GO Annotations indirect mature

microRNAs (74):
hsa-miR-10a-5p, hsa-miR-1226-5p, hsa-miR-1229-3p, hsa-miR-124-3p, hsa-miR-1249-5p, hsa-miR-125a-5p, hsa-miR-127-5p, hsa-miR-1304-5p, hsa-miR-142-3p, hsa-miR-15a-5p, hsa-miR-16-5p, hsa-miR-1827, hsa-miR-1910-3p, hsa-miR-1915-5p, hsa-miR-2467-3p, hsa-miR-25-3p, hsa-miR-2682-3p, hsa-miR-3126-5p, hsa-miR-3152-5p, hsa-miR-3165, hsa-miR-32-5p, hsa-miR-335-3p, hsa-miR-33b-3p, hsa-miR-3612, hsa-miR-362-5p,
hsa-miR-363-3p, hsa-miR-367-3p, hsa-miR-375-3p, hsa-miR-377-5p, hsa-miR-3943, hsa-miR-4257, hsa-miR-4312, hsa-miR-4427, hsa-miR-4471, hsa-miR-4510, hsa-miR-455-3p, hsa-miR-500a-3p, hsa-miR-500b-5p, hsa-miR-501-5p, hsa-miR-515-3p, hsa-miR-519e-3p, hsa-miR-6079, hsa-miR-6086, hsa-miR-6127, hsa-miR-6129, hsa-miR-6130, hsa-miR-6133, hsa-miR-6499-3p, hsa-miR-650, hsa-miR-6511a-5p,
hsa-miR-6515-5p, hsa-miR-6516-5p, hsa-miR-671-5p, hsa-miR-6715b-3p, hsa-miR-6734-5p, hsa-miR-6750-5p, hsa-miR-6781-3p, hsa-miR-6797-5p, hsa-miR-6807-5p, hsa-miR-6819-3p, hsa-miR-6822-5p, hsa-miR-6828-5p, hsa-miR-6834-5p, hsa-miR-6836-3p, hsa-miR-6875-5p, hsa-miR-6877-3p, hsa-miR-6880-5p, hsa-miR-767-5p, hsa-miR-7847-3p, hsa-miR-8055, hsa-miR-8059, hsa-miR-8071, hsa-miR-92a-3p, hsa-miR-92b-3p
